Organism: Mus musculus
Source: miEAA, KEGG mature

microRNAs (51):
- mmu-miR-466i-3p
- mmu-miR-295-3p
- mmu-miR-34b-5p
- mmu-miR-1192
- mmu-miR-150-5p
- mmu-miR-344e-3p
- mmu-miR-5119
- mmu-miR-582-3p
- mmu-miR-5127
- mmu-miR-122-5p
- mmu-miR-15a-5p
- mmu-miR-129-1-3p
- mmu-miR-344d-3p
- mmu-miR-3110-5p
- mmu-miR-138-5p
- mmu-miR-412-3p
- mmu-miR-466l-3p
- mmu-miR-149-5p
- mmu-miR-717
- mmu-miR-329-3p
- mmu-miR-302a-3p
- mmu-let-7b-5p
- mmu-miR-139-5p
- mmu-miR-294-3p
- mmu-miR-291a-3p
- mmu-miR-704
- mmu-miR-302d-3p
- mmu-miR-302b-3p
- mmu-miR-410-3p
- mmu-miR-1188-5p
- mmu-miR-674-5p
- mmu-miR-335-5p
- mmu-miR-9-5p
- mmu-miR-105
- mmu-miR-3089-5p
- mmu-miR-3473c
- mmu-miR-1983
- mmu-miR-3471
- mmu-miR-541-5p
- mmu-miR-127-3p
- mmu-miR-3473d
- mmu-miR-129-2-3p
- mmu-miR-546
- mmu-miR-297a-5p
- mmu-miR-3071-5p
- mmu-miR-495-3p
- mmu-miR-1195
- mmu-miR-384-3p
- mmu-miR-362-3p
- mmu-miR-5125
- mmu-miR-1896

microRNA set: Pentose phosphate pathway
